West Nile virus lineage 1 capsid protein C (gene: flavivirus polyprotein)
Homo sapiens, Enrichr library Virus-Host PPI P-HIPSTer 2020

Set type: human proteins that interact, or are predicted to interact, with a virus or viral protein
Resource: http://phipster.org/

Genes (42):
TAP1, ANXA7, MAFB, H2BC21, YWHAH, NOTCH1, CUL1, GRB2, YWHAZ, NFKB1, GIT2, DNMBP, STAT3, YWHAB, ANXA11, ASB8, ING2, CTNNB1, BIRC2, NOTCH2, SRC, CUL3, ESR1, GRIN3A, ANXA2,
APP, EP300, YWHAQ, YWHAG, ILK, YWHAE, MSN, ANKRD1, SNX1, BAG3, RFXANK, SNX6, SFN, CDK2, ANKRD52, VARS1, CDKN2A
